GO term: cilium-dependent cell motility
Species: Drosophila melanogaster
Database: Gene Ontology annotations
Description: Cell motility due to the motion of one or more eukaryotic cilia. A eukaryotic cilium is a specialized organelle that consists of a filiform extrusion of the cell surface. Each cilium is bounded by an extrusion of the cytoplasmic (plasma) membrane, and contains a regular longitudinal array of microtubules, anchored basally in a centriole.
Identifier: GO:0060285
Synonyms: cilium cell motility; microtubule-based flagellar cell motility
Parent terms: is a cilium or flagellum-dependent cell motility
Child terms with annotated genes: flagellated sperm motility (63); cilium movement involved in cell motility (73)
Aspect: biological process
Evidence codes: IBA biological aspect of ancestor; IEA electronic annotation; IMP mutant phenotype

Genes annotated directly (3):
- Nop17l (Nop17 like): involved in, IEA
- Plp (Pericentrin-like protein): involved in, IMP PMID:15184400
- tilB (touch insensitive larva B): involved in, IMP PMID:20215474

Genes annotated directly: involved in, IBA (4):
Ccdc39, CG10510, CG10958, CG30259

Further genes annotated to more specific terms (73):
- asun (asunder)
- Pkd2 (Polycystic kidney disease 2)
- Gas8 (Growth arrest specific protein 8)
- Bug22 (Basal body up regulated gene 22)
- kl-3 (male fertility factor kl3)
- CG6980 (uncharacterized protein)
- CG13032 (uncharacterized protein)
- TTLL3A (Tubulin tyrosine ligase-like 3A)
- CG33489 (uncharacterized protein)
- hmw (hemingway)
- Dhc16F (Dynein heavy chain at 16F)
- Dhc62B (Dynein heavy chain at 62B)
- orb2 (orb2)
- CG32086 (uncharacterized protein)
- CG17687 (uncharacterized protein)
- Rsph4a (Radial spoke head protein 4a)
- dila (dilatory)
- CG3085 (uncharacterized protein)
- Tektin-A (Tektin A)
- CG33490 (uncharacterized protein)
- CG34297 (uncharacterized protein)
- gudu (gudu)
- Dhc1 (Dynein heavy chain 1)
- sac (sterile affecting ciliogenesis)
- tous (testes of unusual size)
- CG32819 (uncharacterized protein)
- CG12395 (uncharacterized protein)
- mmm (missing minor mitochondria)
- Dnah3 (dynein, axonemal, heavy chain 3)
- Dhc93AB (Dynein heavy chain at 93AB)
- TTLL3B (Tubulin tyrosine ligase-like 3B)
- Ntl (Neurotransmitter transporter-like)
- Dnaaf3 (Dynein axonemal assembly factor 3)
- lobo (lost boys)
- Cep135 (Centrosomal protein 135kDa)
- Dhc98D (Dynein heavy chain at 89D)
- CG14325 (uncharacterized protein)
- CG13855 (uncharacterized protein)
- CG32820 (uncharacterized protein)
- alphaTub84D (alpha-Tubulin at 84D)
- Mst84Dd (Male-specific RNA 84Dd)
- Zmynd10 (Zinc finger MYND-type containing 10)
- ana1 (anastral spindle 1)
- Klp59D (Kinesin-like protein at 59D)
- JYalpha (JYalpha)
- CG9222 (uncharacterized protein)
- unc (uncoordinated)
- Cby (Chibby)
- CG17450 (uncharacterized protein)
- CG17118 (uncharacterized protein)
- asl (asterless)
- B9d2 (B9d2)
- TTLL1B (Tubulin tyrosine ligase-like 1B)
- tctn (tectonic)
- Dhc36C (Dynein heavy chain at 36C)
- Mst84Dc (Male-specific RNA 84Dc)
- Fmr1 (Fragile X messenger ribonucleoprotein 1)
- CG30275 (uncharacterized protein)
- Dnaaf5 (Dynein axonemal assembly factor 5)
- CG30268 (uncharacterized protein)
- jar (jaguar)
- nsr (novel spermatogenesis regulator)
- Mst84Db (Male-specific RNA 84Db)
- CG3339 (uncharacterized protein)
- kl-2 (male fertility factor kl2)
- SAK (Sak kinase)
- btv (beethoven)
- Mst84Da (Male-specific RNA 84Da)
- Rsph9 (Radial spoke head protein 9)
- Dpy-30L2 (Dpy-30-like 2)
- TTLL1A (Tubulin tyrosine ligase-like 1A)
- CG16719 (uncharacterized protein)
- Tektin-C (Tektin C)
